Transcription factor: ZNF599 (zinc finger protein 599)
Species: Homo sapiens
Database: ChEA3 tissue library, colon
Content: genes co-expressed with the factor in samples of this tissue

Co-expressed genes (300):
SLC19A4P, PLEKHD1, SLC36A2, FAM227A, CYP4F8, SLC7A14, GTF2IP11, SIGLEC15, CFAP74, WHAMMP2, CCDC122, RP11-169L17.3, OPRM1, HTN1, CCDC144A, FGF13, TTC7B, CYP46A1, ADAM32, TSPYL3, BSND, CFAP251, GTF2IP7, CYB5R5, SCD5,
RP5-1000K24.2, TCTN1, DMC1, ATP1B4, RNF222, RP11-809N15.3, TP63, KLRD1, ZKSCAN3, CACNG8, ZNF527, INTU, CCDC38, UNC13C, ZSCAN30, CFAP92, CFAP69, KIF6, FAM47E, KIR3DX1, ZNF382, SLC1A6, TCAF2, DYNAP, CCDC81,
PCDHA4, EFCAB6, SPTLC3, RP11-307A17.2, SCRG1, SPATA6L, TPH2, PDE11A, ZNF530, RHD, SSTR2, CLN5, TMC2, SRD5A1, KYNU, ZYG11A, ACBD7, TOGARAM2, ZC3H11D, A2ML1, CEACAM22P, TPTE2P2, RP11-266L9.1, TPRXL, FAM186A,
ZNF445, RP11-624J6.2, TMPRSS11B, ZBTB8B, ZNF333, AP002962.1, CACNA1A, ARHGAP28, TMEM213, RP11-483G21.3, FAM74A4, FAM228B, PKD1L2, WHAMMP3, HTN3, PGBD4, ZNF225, PPP5D1P, LCLAT1, TECRL, POLN, SHISA9, CPAMD8, ERVW-1, KCNB1,
NXNL2, LDHAL6CP, DRC8, ZNHIT3, CSMD3, MYLK3, RP11-231P20.2, GSTT4, TRAPPC3L, SLC4A8, RAD51D, CCL16, ZNF891, L2HGDH, PARP15, FBXO15, POU5F2, DENND2C, PLA2G2C, FAM241A, MCF2L2, ZNF37BP, XKR5, RP11-574M7.1, PAAF1,
CFAP221, RP11-310N16.1, CCDC30, RGSL1, CEP41, ZNF480, ASB18, GALR1, RP11-646I6.3, RP5-961K14.2, YWHAQP5, RILPL1, GRM1, KCNA7, PGBD2, KCNMB3, ANKRD20A19P, SEC14L6, RP1-34L19.1, SLFN12L, HNRNPA1P54, RD3, NPFFR1, OR11A1, MYCBPAP,
OLA1P3, CEP89, AP006285.1, AP006285.2, RP11-386I23.1, CRPPA, CCDC169, ZNF419, SAG, KCNV1, MAGI2, HSP90AB7P, ZNF667, UNC80, CTD-2554C21.2, CNR2, CHRNB4, NPAP1, VWA5B1, SNTN, GPR137C, CFAP107, CACNB4, GLIPR1L2, ZNF101,
ZNF660, MTO1, RP11-354K4.1, MDS2, AP4S1, TMEM192, AC005176.2, TSPAN10, ZNF562, MORN3, STPG2, FBXW12, ADGRD2, KIAA2012, PLEKHA5, SCART1, AKR1B15, ZNF766, FRK, WDPCP, HYAL4, ZNF780A, ZFP82, ARL10, FTO,
TRMT9B, SLC35E3, AC074141.3, XRCC2, CYP1A2, OR7D2, ZNF470, ZNF99, CTB-167G5.6, USP8, ZNF493, ZNF675, ZNF37A, IQCF3, ZFP42, ASPA, ZNF26, PCDHGA8, TNFRSF9, ZNF850, TEX35, TIGD1, RP11-586D19.1, RP11-77H9.1, CASP14,
GBP6, C2orf81, NTRK3, SFXN2, MGAT4C, EPPIN, RP11-402K9.1, ZNF774, SLITRK5, C2orf92, CLCN3P1, AL365202.1, WTIP, ZNF385C, ZNF383, C2CD3, ANKRD45, PRND, ZNF542P, TMPRSS12, GVQW1, LLNLF-187D8.1, NANOG, TERB1, SCN3B,
ZNF626, ZDHHC15, TEX9, RP11-58E21.1, SULT1C5P, KLF8, ZNF826P, PLA2G4D, GLB1L3, PCDHA9, MTRFR, AC008132.13, HTRA4, RIPPLY3, ZNF813, ADAMTS16, TTC34, BEND2, LRTM3, EYS, PATE2, ORAI2, CFL1P1, AC063976.7, RNF115,
PUS7L, MIPOL1, TNR, RP11-749H20.3, NEK5, AC004076.7, TCF23, PLEKHA1, ORC4, RP11-484L7.2, SHC4, DELEC1, RP11-678L1.1, GPR26, ARHGAP22, NDE1P2, RGR, AP003068.18, ASB3, ZNF829, BEND6, RP11-462B18.1, KCNJ14, ZNF670-ZNF695, CNGB1
